# Cep85

Organism: Mus musculus
Source: miEAA, NPInter mature

microRNAs (3):
mmu-miR-346-5p, mmu-miR-501-3p, mmu-miR-6240
